Gene list: VDR 24763502 ChIP-Seq THP-1 Human
Species: Homo sapiens
Database: Enrichr library ChEA 2022
Study: PMID:24763502
Set type: target genes near binding peaks of a transcription factor in ChIP experiments
Resource: https://maayanlab.cloud/chea3/

Genes (1034):
AACS, ABCA2, ABCA7, ABL1, ACACB, ACOXL, ACSL1, ACTB, ACTL9, ACTN4, ACTR3, ADA, ADAM19, ADAM28, ADAMDEC1, ADAP1, ADAT2, ADCY9, ADPGK, AFF1, AFF3, AGFG2, AGPAT1, AGPAT4, AGRN,
AGTPBP1, AGTRAP, AIG1, AJAP1, AK3, AKAP7, AKAP8, AKIRIN1, AKR1B1, AKT3, ALDOA, ALKBH7, AMD1, AMIGO3, ANKDD1A, ANKRD10, ANKRD13D, ANKRD33B, ANKRD39, ANP32A, ANPEP, ANXA3, AP1S2, AP3M2, APEX1,
APRT, AQP9, ARF1, ARHGAP10, ARHGAP19, ARHGAP4, ARHGDIA, ARHGEF2, ARID3A, ARID4A, ARL5C, ARMC2, ARPC1B, ARPC2, ARRDC3, ARTN, ASAP2, ASF1A, ATF4, ATF7, ATG16L1, ATG16L2, ATG7, ATP10A, ATP8B3,
ATP8B4, AVPR2, AZIN1, AZU1, B3GALT4, B3GNT2, B3GNT7, B4GALT1, B4GALT2, BAG3, BAHCC1, BAIAP2, BARX1, BASP1, BAZ1A, BCKDHB, BCL11A, BCL2, BCL2L11, BCL2L14, BCL6, BCL9L, BCOR, BEGAIN, BHLHE40,
BLM, BLMH, BMI1, BMP4, BMPER, BNC2, BPGM, BRD2, BRPF1, BRPF3, C1QTNF7, CA2, CA5A, CABLES1, CALR, CAMKK2, CAMP, CAMTA1, CAPN12, CARD11, CASS4, CBLB, CBX4, CCDC149, CCDC150,
CCDC30, CCDC83, CCDC97, CCL20, CCND3, CCNL1, CCR1, CCR6, CD14, CD1D, CD248, CD2AP, CD38, CD79A, CD82, CD93, CD99L2, CDC42BPB, CDC42EP3, CDC5L, CDH9, CDK19, CDK2AP2, CDK6, CDKN1A,
CDKN2C, CDT1, CDV3, CEBPA, CEBPB, CEBPD, CELF2, CENPL, CETN3, CETP, CFD, CFL1, CFLAR, CHD7, CHML, CHRAC1, CHRNA2, CHRNB3, CHRNB4, CHST1, CHST3, CHSY1, CIDEB, CIITA, CIRBP,
CITED2, CKS1B, CLCN7, CLEC11A, CLIC1, CLK3, CLMN, CLSTN1, CMIP, CNOT1, CNOT3, CNPY3, COL11A2, COL13A1, COL16A1, COL23A1, COQ2, CORO1A, CORO2B, CORO7, COX5A, CPB2, CPEB2, CPEB4, CPLX2,
CR2, CRADD, CRIP1, CRISPLD2, CRTC1, CRYZL1, CSF2, CSGALNACT1, CSK, CSTF2T, CTBP1, CTBP2, CTSG, CTSZ, CTU2, CUX1, CXXC5, CYP19A1, CYTH4, DAGLB, DALRD3, DBNL, DCAF12, DCTD, DCTN4,
DDAH2, DDIT3, DDIT4, DDX56, DENND2D, DENND3, DGAT1, DGKZ, DIAPH3, DIO2, DLEU7, DMRT2, DMRTA2, DNAJB11, DNAJB12, DNAJB14, DNAJC27, DNAJC5B, DNAJC7, DNASE1L2, DNASE2, DNLZ, DOK2, DOK3, DOLPP1,
DPF3, DPP9, DRAM1, DRC10, DRC8, DSCAML1, DTNBP1, DUSP10, DUSP3, DUSP4, DZIP3, EBF3, EDEM1, EEF1A1, EEF2, EFNA5, EFNB1, EGF, EGLN2, EIF2AK3, EIF2S2, ELANE, ELF4, ELL, ELOVL1,
EMB, ENC1, ENG, ENSA, EP400, EPC1, EPHB2, EPN1, ESYT3, ETS2, ETV6, EVL, EXOC3, EXOSC6, EXOSC7, EXT1, EXTL3, EYA1, F2RL3, F3, FAM117A, FAM20C, FAM43A, FASN, FBP1,
FBXL22, FBXO7, FCER1G, FDFT1, FER1L6, FES, FGD2, FGGY, FKRP, FLI1, FMOD, FOSL2, FOXE1, FOXK1, FOXN3, FOXO3, FOXP2, FOXP4, FRAT1, FRY, FSTL5, FTL, FTO, FUS, FUT4,
FUT7, FUZ, G3BP1, GAB2, GABPA, GADD45A, GADD45B, GALNT5, GALNTL5, GANAB, GAS7, GEMIN7, GFI1, GJA1, GJD3, GMEB2, GNA14, GNAI1, GNAI2, GNAQ, GNB2, GNRH1, GOLGB1, GOLPH3, GPATCH2,
GPR160, GPR18, GPR65, GPR84, GPT2, GPX1, GPX4, GREM2, GRHL2, GRK5, GRXCR1, GSDMC, GSK3B, GSN, GTF3A, GUCA2A, GYPC, HAPLN1, HAUS3, HEXIM1, HIC2, HINT2, HIPK3, HIVEP2, HIVEP3,
HLX, HMGCR, HMGCS1, HNRNPAB, HNRNPD, HNRNPF, HNRNPH1, HNRNPU, HOMER3, HOMEZ, HOOK1, HOOK3, HOXA13, HOXA9, HPCAL1, HSD17B12, HSD17B3, HSH2D, HSP90AA1, HSP90B1, HSPA8, HTN3, HTRA4, HTT, HYDIN,
HYI, ID2, IDH2, IDI1, IER5, IFI27, IGFBP7, IKBKB, IKBKE, IKZF1, IL17RA, IL1R2, IL6R, INHBA, INPP4B, INPP5A, INPP5D, INSC, INSIG1, INSR, INTS7, IREB2, IRF2BP2, IRF5, IRF8,
IRS1, IRS2, IRX3, ITGA6, ITGB2, KATNA1, KATNB1, KBTBD11, KBTBD12, KCNAB2, KCNIP1, KCNK7, KCTD12, KDM4A, KDM5B, KIAA0040, KIAA0319L, KLF13, KLF16, KLF4, KLF9, KPNB1, KRAS, LAMB3, LAMC2,
LAPTM5, LARP4B, LAT2, LCP2, LDHD, LENG9, LGALS9, LGMN, LILRB4, LIMK1, LLPH, LMNB1, LMO2, LMO3, LMTK2, LNX1, LOC728743, LPP, LRCH4, LRG1, LRIG1, LRP12, LRP8, LRRC14, LRRC24,
LRRC3, LRRC3B, LRRC61, LRRC8A, LRRC8C, LSM3, LTB4R, LTC4S, LY6E, LYL1, LYSMD1, LYST, LZTS1, MACC1, MAD2L1, MAF, MAML1, MAN2A2, MAP2K5, MAP3K1, MAP3K12, MAPKAPK2, MARCKS, MARCO, MAT2A,
MAX, MAZ, MBNL1, MC4R, MCPH1, MCTP2, MDK, MED29, MED30, MEF2C, MEF2D, METTL13, MEX3C, MGAT1, MGAT4B, MICAL1, MID1IP1, MIDN, MIER1, MITF, MORF4L2, MOSPD3, MOV10, MPND, MPO,
MRPL12, MRPL36, MRPL37, MRPL53, MRPL54, MRPS23, MSL3, MSMB, MSRB3, MSTN, MTF1, MTHFD2, MTMR4, MTMR7, MTPAP, MTUS2, MUC1, MUTYH, MXD1, MYB, MYBPC3, MYBPH, MYC, MYEOV, MYH9,
MYL6, MYO18A, MYO1D, MYO1H, MYO9B, MYOG, NADK, NARF, NCAM2, NCF4, NCK2, NCOR2, NDRG1, NDUFA10, NDUFA3, NDUFAF3, NDUFB4, NDUFC1, NEFH, NEGR1, NFATC2, NFE2, NFKBIA, NFX1, NFYA,
NHSL3, NIN, NINJ1, NIPAL2, NKD2, NLRP3, NMUR1, NOTCH1, NPRL2, NR1I2, NRIP1, NSDHL, NT5DC3, NTM, NUDT16L1, NUDT3, NUDT7, NUFIP2, NUP210, NUP50, NXT1, OAT, OAZ1, OBSCN, OCEL1,
OGFOD2, OR2B11, ORAI2, OSM, OSR1, OSR2, OSTC, OTOF, OTX1, OXSR1, P2RX7, P2RY2, P4HA3, P4HB, PABPC1, PABPC4, PACRG, PAIP2, PAN2, PARP10, PATZ1, PAX3, PBX3, PCBP1, PCBP2,
PCDHGC5, PCK2, PCSK1, PDAP1, PDCD1LG2, PDE1B, PDE7A, PDE9A, PDGFA, PDGFC, PDIA5, PDLIM4, PDZD7, PEX11G, PFDN1, PGAM2, PGBD5, PGLS, PGP, PHACTR3, PHC2, PHC3, PHF10, PHLDA2, PHLPP1,
PI4K2A, PIAS1, PIK3AP1, PIK3C2B, PIK3CB, PIK3R3, PIM3, PITRM1, PIWIL4, PKD2, PKHD1, PLA2G2C, PLB1, PLCB2, PLEK, PLEKHA6, PLXNA2, PLXNB2, PNKD, POLD4, POLR2E, POU4F2, POU5F1B, PPARGC1B, PPCDC,
PPIF, PPP1R10, PPP1R3A, PPP2R3A, PPP3CA, PPP4C, PRDM1, PREX1, PRICKLE1, PRKACA, PRKACG, PRKAG2, PRKCD, PRKCE, PRKCH, PRKCQ, PRKD2, PRPS1, PRPS2, PRRT2, PRTN3, PSMA5, PSMA6, PTAFR, PTBP1,
PTDSS2, PTGER4, PTGES3, PTK2B, PTMA, PTP4A2, PTPN1, PTPN6, PTPRE, PTS, PXK, PYGM, PYGO2, QPRT, QTMAN, RAB11FIP1, RAB20, RAB24, RAB27A, RAB37, RAB3D, RAB8A, RAD23A, RAD23B, RAD54B,
RAG2, RAPGEF2, RASEF, RBM15, RBMS3, RCBTB2, RCC2, RCCD1, RCSD1, RD3, RDH5, REEP3, RELT, RENBP, RET, RETN, REXO1, RFPL2, RGL2, RHOC, RHOH, RIT1, RNASE12, RNF139, RNF166,
RNF34, RNH1, RNLS, ROBO2, ROPN1B, ROS1, RPL10A, RPL27, RPL35A, RPL36, RPL8, RPLP1, RPP14, RPRD2, RPS12, RPS19, RPS6KA1, RRAGC, RRAS2, RUNX1, RUNX1T1, RUSC2, RXFP4, RXRA, S100A16,
S100A4, S100A6, SALL1, SALL3, SATB1, SATB2, SCAND1, SCARB1, SCG2, SCOC, SCTR, SEC61B, SEMA4D, SEMA6B, SERAC1, SERINC2, SESN3, SETD1A, SETD1B, SETD6, SETDB2, SFT2D1, SFT2D3, SFXN4, SGSM3,
SH2B3, SH2D4A, SH2D4B, SH3GLB2, SH3PXD2A, SH3RF2, SHD, SHH, SHOX2, SIGLEC12, SIGLEC16, SIRPA, SIRT7, SKI, SLBP, SLC13A1, SLC14A1, SLC16A3, SLC19A1, SLC1A3, SLC1A5, SLC20A1, SLC22A15, SLC22A16, SLC22A23,
SLC25A10, SLC25A19, SLC25A36, SLC27A2, SLC33A2, SLC35B2, SLC37A2, SLC38A10, SLC38A12, SLC38A6, SLC39A10, SLC45A3, SLC45A4, SLC6A19, SLC75A1, SLC7A10, SLC9A8, SLCO5A1, SLFNL1, SLURP1, SMARCA5, SMC4, SMCHD1, SNAPC5, SNRPA,
SNTB1, SNURF, SNX14, SNX22, SORBS3, SP9, SPI1, SPN, SPSB1, SPSB4, SRA1, SREBF1, SREBF2, SRGN, SRRM2, SSH1, SSH3, SSPN, ST3GAL1, ST3GAL2, ST3GAL3, ST3GAL4, STAM2, STARD4, STK11,
STX6, STXBP4, SUPT3H, SUSD3, SV2C, SYNGR2, SYT2, TAB2, TACC3, TAF1B, TAF1D, TAF2, TARBP1, TBC1D10B, TBC1D14, TBC1D20, TBC1D5, TBP, TBX15, TBX20, TBXA2R, TCIRG1, TDRD6, TDRKH, TERT,
TFRC, TGOLN2, THSD7A, TLCD1, TLE1, TLE4, TLR2, TM4SF20, TMEM115, TMEM17, TMEM171, TMEM179B, TMEM181, TMEM215, TMEM223, TMEM37, TMEM65, TMPO, TMPPE, TMSB4X, TNFRSF14, TNFRSF1A, TNPO1, TNR, TNRC18,
TNS3, TOB1, TOB2, TOMM40, TOP1, TOX, TPPP, TRERF1, TREX1, TRIM35, TRIM38, TRIM41, TRIM46, TRIM56, TRMT112, TRPM1, TRPM2, TRPV4, TSC22D2, TSPAN15, TSPAN31, TSPO, TSSC4, TTBK1, TTC14,
TTC32, TTC39A, TTC8, TUBA1B, TUBB6, TUBGCP6, TULP4, TUSC1, TWIST2, TYK2, U2AF2, UACA, UBASH3B, UBC, UBE2T, UBTF, UBXN6, UHRF1, UHRF2, ULK4, UMPS, UNC93B1, UPB1, UQCRB, USE1,
USP2, UST, UTRN, VAMP5, VAT1L, VAV1, VCAM1, VPS18, VPS26A, VPS37B, VWA1, WBP1, WDR26, WDR38, WDR55, WDR81, WDR89, WFDC6, WNK1, WSB1, WWC2, XKR8, XYLT1, YPEL2, YWHAQ,
ZAR1, ZBTB22, ZBTB47, ZBTB5, ZBTB7A, ZC3HAV1, ZDHHC14, ZEB2, ZFAND2A, ZFAT, ZFP36, ZFP36L2, ZMIZ1, ZNF107, ZNF217, ZNF280B, ZNF438, ZNF44, ZNF487, ZNF496, ZNF511, ZNF516, ZNF521, ZNF561, ZNF584,
ZNF629, ZNF672, ZNF687, ZNF76, ZNF77, ZNF84, ZXDA, ZXDC, ZYX
